microRNA set: nuclear chromosome (GO:0000228)
Species: Rattus norvegicus
Database: miEAA, GO Annotations indirect mature

microRNAs (1):
- rno-let-7d-3p
